# 1-(4-iodo-2,5-dimethoxyphenyl)propan-2-amine binding (GO:0071886)

Organism: Homo sapiens
Source: miEAA, GO Annotations indirect mature

microRNAs (7):
hsa-miR-203a-3p, hsa-miR-4251, hsa-miR-4303, hsa-miR-580-3p, hsa-miR-4329, hsa-miR-6761-5p, hsa-miR-22-3p
